# dTDP-4-dehydrorhamnose 3,5-epimerase activity

Organism: Pseudomonas aeruginosa PAO1
Source: Gene Ontology annotations
Aspect: molecular function
Evidence codes: EXP inferred from experiment; IBA biological aspect of ancestor; IDA direct assay; IEA electronic annotation

Catalysis of the reaction: dTDP-4-dehydro-6-deoxy-alpha-D-glucose = dTDP-4-dehydro-6-deoxy-L-mannose.

Genes annotated directly (1):
- rmlC (dTDP-4-dehydrorhamnose 3,5-epimerase): enables, EXP PMID:17046787; IDA PMID:17046787; IEA; IBA

Identifier: GO:0008830
Parent terms: is a racemase and epimerase activity, acting on carbohydrates and derivatives
